Ganglio sphingolipid metabolism
Homo sapiens, Harmonizome dataset WikiPathways Pathways 2024

Link: https://www.wikipathways.org/pathways/WP1423.html
Set type: pathway
Association: protein-pathway associations from curated pathways
Measurement: association by literature curation

Genes (13):
A3GALT2, B3GALT1, B3GALT4, B4GALNT1, FUT1, SLC33A1, ST3GAL1, ST3GAL2, ST3GAL5, ST6GALNAC6, ST8SIA1, ST8SIA3, ST8SIA5
